# infection

Organism: Homo sapiens
Source: Harmonizome dataset Phosphosite Textmining Biological Term Annotations
Set type: biological term
Association: protein-biological term associations by occurrence of biological term in abstracts of publications describing phosphosite on protein
Measurement: association by text-mining

The state of being infected such as from the introduction of a foreign agent such as serum, vaccine, antigenic substance or organism. (Experimental Factor Ontology, EFO_0000544)

Genes (154):
ACACA, ACACB, AKT1, ATM, ATP1A1, BCL2, BRCA1, BTK, CALD1, CAMK2A, CARD9, CASP1, CAV1, CCR5, CD1D, CD46, CDC25C, CDK1, CDK5, CDKN1B, CEACAM3, CFL1, CHEK1, CHEK2, CHUK,
CREB1, CRK, CRKL, CRYAB, CSNK1A1, CSNK2A1, CTTN, DOK1, E2F1, EGFR, EIF2AK2, EIF2S1, EIF4E, EIF4EBP1, ELK1, ERBB2, ETS1, FCRL6, FES, FHIT, FOS, FOXO1, FOXO3, FRS2, FYN,
GATA4, GIT1, GJA8, GLUL, GRIA1, GRIN2A, GSK3A, GSK3B, H1-1, H2AX, H2BC3, H3C1, HAVCR2, HDAC7, HSPB1, IFNAR1, IGFBP6, IKBKB, IL6ST, IRF3, IRF5, IRF7, IRS1, ITGB2, JUN,
KCNB1, KRT18, KRT8, LATS2, LCK, MAPK1, MAPK11, MAPK14, MAPK3, MAPK8, MAPKAPK2, MAVS, MEF2C, MTOR, MYC, MYOD1, NBN, NCF1, NFKBIA, NHERF1, NLRC4, NOS3, NPM1, OTUB1, P2RY1,
PAK1, PDCD5, PDGFRA, PIK3R1, PLA2G4A, PLCG1, PLCG2, POLR2A, PPARGC1A, PRKAA1, PRKAR2A, PRKCB, PRKCD, PRKDC, PRKRA, PTK2, PTK2B, PXN, RAF1, RB1, RELA, RIGI, RPS6, RPS6KA1, RPS6KA5,
RPS6KB1, SAMHD1, SMAD2, SP1, SRC, SSB, STAR, STAT1, STAT2, STAT3, STAT5A, STAT6, STING1, SYK, TBK1, TLR3, TP53, TRIM21, TRIM28, TRPV1, TSC2, USF1, VASP, VIM, WAS,
WASF2, WASL, XIAP, ZAP70
